# zyx-1

Organism: Caenorhabditis elegans
Source: WormEnrichr library PPI Hubs BioGRID 2018
Set type: interaction partners of the named gene

Genes (10):
- sex-1 (Steroid hormone receptor family member cnr14)
- dyc-1 (Dystrophin-like protein 1)
- deb-1 (Vinculin)
- atn-1 (Alpha-actinin, sarcomeric)
- zyx-1 (Zyxin)
- lim-8 (PDZ domain-containing protein)
- lim-9 (LIM domain protein;LIM zinc-binding domain-containing protein;Protein espinas)
- alp-1 (LIM zinc-binding domain-containing protein;PDZ and LIM domain protein Zasp)
- scpl-1 (CTD small phosphatase-like protein 1)
- uig-1 (PH domain-containing protein;Protein vav)
